microRNA set: GO0001754 eye photoreceptor cell differentiation
Species: Homo sapiens
Database: miEAA, miRWalk GO mature

microRNAs (13):
hsa-miR-24-3p, hsa-let-7e-5p, hsa-miR-375-3p, hsa-miR-155-5p, hsa-miR-93-5p, hsa-miR-32-5p, hsa-miR-20b-5p, hsa-miR-21-5p, hsa-miR-148b-3p, hsa-miR-20a-5p, hsa-miR-92a-3p, hsa-miR-337-3p, hsa-miR-125b-5p
